# ammonium transmembrane transport

Organism: Candida albicans SC5314
Source: Gene Ontology annotations
Aspect: biological process
Evidence codes: IBA biological aspect of ancestor; IEA electronic annotation; IGI genetic interaction; IMP mutant phenotype

The process in which ammonium is transported across a membrane. Ammonium is the cation NH4+.

Genes annotated directly (4):
- MEP1 (ammonium permease): acts upstream of or within, IGI with CGD:CAL0000712 PMID:15819622 | involved in, IBA
- CAALFM_C107210CA (uncharacterized protein): acts upstream of or within, IEA | involved in, IBA
- MEP2 (ammonium permease): acts upstream of or within, IGI with CGD:CAL0006337 PMID:15819622; IMP PMID:35196127 | involved in, IBA
- NPR1 (serine/threonine protein kinase): acts upstream of or within, IMP PMID:21278231

Identifier: GO:0072488
Synonyms: ammonium membrane transport
Parent terms: is a transmembrane transport; is a nitrogen compound transport
